Organism: Mus musculus
Source: singleCellBase
Tissue: Lung

Markers, PMID 31601718 (5):
Adgre1, Axl, Cd68, Lyz2, Mrc1

Markers, PMID 32963227 (5):
- Arg1 (arginase, liver)
- Chil3 (chitinase-like 3)
- Itgax (integrin alpha X)
- Mrc1 (mannose receptor, C type 1)
- Retnla (resistin like alpha)

Markers, PMID 33357452 (1):
- Siglecf (sialic acid binding Ig-like lectin F)

Markers, PMID 30283141 (7):
Cd14, Csf1r, Cx3cr1, Itgax, Ly6c2, Marco, Mrc1

Markers, PMID 30283141 (6):
- Cx3cr1 (C-X3-C motif chemokine receptor 1)
- Csf1r (colony stimulating factor 1 receptor)
- Cd14 (CD14 antigen)
- Mrc1 (mannose receptor, C type 1)
- Ly6c2 (lymphocyte antigen 6 family memberC2)
- MHCII

Markers, PMID 31481690 (1):
Il10

Markers, PMID 32220976 (2):
- Fcgr1 (Fc receptor, IgG, high affinity I)
- Mertk (MER proto-oncogene tyrosine kinase)

Markers, PMID 32101596 (6):
Cd80 Ccl2 Il12 Il16 Cd86 Itgam

Markers, PMID 33357452 (1):
- Nos2 (nitric oxide synthase 2, inducible)

Markers, PMID 31744829 (10):
Cd86 H2-Aa H2-Ab1 H2-DMb1 H2-Eb1 Tmem176b Aif1 Tmem176a Ass1 Cxcl9

Markers, PMID 31481690 (1):
Cd68

Markers, PMID 31744829 (4):
Fn1 Mrc1 Thbs1 Arg1

Markers, PMID 33357452 (1):
Mrc1

Markers, PMID 31883968 (1):
- S100a9 (S100 calcium binding protein A9 (calgranulin B))

Markers, PMID 32101596 (4):
- Pf4 (platelet factor 4)
- Trem2 (triggering receptor expressed on myeloid cells 2)
- Itgam (integrin alpha M)
- Aif1 (allograft inflammatory factor 1)

Markers, PMID 30318149 (3):
C1qa, C1qb, Cx3cr1

Markers, PMID 30318149 (7):
Ccr2 Clec7a F13a1 Il1b Il1rn Lpl Pparg

Markers, PMID 30318149 (8):
- Ca4 (carbonic anhydrase 4)
- Clec7a (C-type lectin domain family 7, member a)
- Fabp4 (fatty acid binding protein 4, adipocyte)
- Fabp5 (fatty acid binding protein 5, epidermal)
- Il1rn (interleukin 1 receptor antagonist)
- Itgax (integrin alpha X)
- Lpl (lipoprotein lipase)
- Pparg (peroxisome proliferator activated receptor gamma)

Markers, PMID 32317643 (4):
- Ccr2 (C-C motif chemokine receptor 2)
- Cd68 (CD68 antigen)
- Itgax (integrin alpha X)
- Siglecf (sialic acid binding Ig-like lectin F)

Markers, PMID 32473656 (18):
- Adgre1 (adhesion G protein-coupled receptor E1)
- Alox15 (arachidonate 15-lipoxygenase)
- C1qb (complement component 1, q subcomponent, beta polypeptide)
- Ca4 (carbonic anhydrase 4)
- Ccl17 (C-C motif chemokine ligand 17)
- Ccr5 (C-C motif chemokine receptor 5)
- Cd68 (CD68 antigen)
- Cd86 (CD86 antigen)
- Chil3 (chitinase-like 3)
- Gpnmb (glycoprotein (transmembrane) nmb)
- Krt19 (keratin 19)
- Krt79 (keratin 79)
- Mafb (MAF bZIP transcription factor B)
- Marco (macrophage receptor with collagenous structure)
- Prg4 (proteoglycan 4 (megakaryocyte stimulating factor, articular superficial zone protein))
- Saa3 (serum amyloid A 3)
- Serpinb2 (serine (or cysteine) peptidase inhibitor, clade B, member 2)
- Spp1 (secreted phosphoprotein 1)

Markers, PMID 32855420 (2):
- Adgre1 (adhesion G protein-coupled receptor E1)
- Cd68 (CD68 antigen)

Markers, PMID 31391335 (2):
Siglecf, Itgax

Markers, PMID 31601718 (2):
Ear1, Fabp1

Markers, PMID 31601718 (5):
Wfdc21, S100a1, Chil3, Ca4, Ctsk

Markers, PMID 31601718 (5):
- Ca4 (carbonic anhydrase 4)
- Ear1 (eosinophil-associated, ribonuclease A family, member 1)
- Marco (macrophage receptor with collagenous structure)
- Pparg (peroxisome proliferator activated receptor gamma)
- Siglecf (sialic acid binding Ig-like lectin F)

Markers, PMID 31754020 (2):
- Itgax (integrin alpha X)
- Mrc1 (mannose receptor, C type 1)

Cell type: Macrophages, Lung
Subtypes: Interstitial marcophages; Alternatively activated macrophages; Alveolar macrophage; Alveolar macrophages; Interstitial macrophages; Lung interstitial macrophages; Lung resident macrophages; M1 macrophages; M1-like macrophage cluster 1; M2-like macrophages; M2-like tissue macrophage cluster 2; Macrop
Papers: A spatially restricted fibrotic niche in pulmonary fibrosis is sustained by M-CSF/M-CSFR signalling in monocyte-derived alveolar macrophages | IL-33-ST2 axis regulates myeloid cell differentiation and activation enabling effective club cell regeneration | Immunogenic Chemotherapy Enhances Recruitment of CAR-T Cells to Lung Tumors and Improves Antitumor Efficacy when Combined with Checkpoint Blockade | Single-cell transcriptomics of 20 Mouse organs creates a Tabula Muris | Non-classical tissue monocytes and two functionally distinct populations of interstitial macrophages populate the Mouse lung
